# mitochondrial outer membrane permeabilization

Organism: Rattus norvegicus
Source: Gene Ontology annotations
Aspect: biological process
Evidence codes: IBA biological aspect of ancestor; IEA electronic annotation; ISO sequence orthology; ISS sequence or structural similarity

The process by which the mitochondrial outer membrane becomes permeable to the passing of proteins and other molecules from the intermembrane space to the cytosol as part of the apoptotic signaling pathway.

Genes annotated directly (8):
- Bnip3 (BCL2 interacting protein 3): involved in, IEA; ISO
- Rhot1 (ras homolog family member T1): involved in, ISO
- Bid (BH3 interacting domain death agonist): acts upstream of or within, ISO
- Rhot2 (ras homolog family member T2): involved in, ISS; IBA; ISO
- Rnf135 (ring finger protein 135): involved in, ISO
- Vdac2 (voltage-dependent anion channel 2): involved in, ISS; ISO
- Eya2 (EYA transcriptional coactivator and phosphatase 2): acts upstream of or within, ISO
- Bloc1s2 (biogenesis of lysosomal organelles complex-1, subunit 2): involved in, ISO; ISS PMID:18188704

Identifier: GO:0097345
Synonyms: mitochondrion outer membrane permeabilization; MOMP
Parent terms: is a positive regulation of mitochondrial membrane permeability involved in apoptotic process; part of apoptotic signaling pathway
